# proton motive force-driven ATP synthesis

Organism: Candida albicans SC5314
Source: Gene Ontology annotations
Aspect: biological process
Evidence codes: IBA biological aspect of ancestor; IEA electronic annotation; ISS sequence or structural similarity

The chemical reactions and pathways resulting in the formation of ATP driven by transport of protons across a membrane to generate an electrochemical gradient (proton-motive force).

Genes annotated directly (4):
- ATP6 (ATPase subunit 6): acts upstream of or within, IEA; ISS PMID:15449175 | involved in, IBA
- ATP8 (ATPase subunit 8): acts upstream of or within, IEA; ISS PMID:15449175 | involved in, IBA
- ATP9 (ATPase subunit 9): acts upstream of or within, IEA; ISS PMID:15449175 | involved in, IBA
- CAALFM_C603130WA (uncharacterized protein): acts upstream of or within, IEA

Genes annotated directly: involved in, IBA (11):
- ATP14 (F1F0 ATP synthase subunit h)
- ATP17 (F1F0 ATP synthase subunit f)
- ATP19 (F1F0 ATP synthase subunit k)
- ATP7 (F1F0 ATP synthase subunit d)
- ATP4 (F1F0 ATP synthase subunit 4)
- ATP16 (F1F0 ATP synthase subunit delta)
- ATP3 (F1F0 ATP synthase subunit gamma)
- ATP20 (F1F0 ATP synthase subunit g)
- CAALFM_C203210WA (uncharacterized protein)
- ATP1 (F1F0 ATP synthase subunit alpha)
- ATP18 (F1F0 ATP synthase subunit i)

Further genes annotated to more specific terms (2):
- ATP5 (F1F0 ATP synthase subunit 5)
- ATP2 (F1F0 ATP synthase subunit beta)

Identifier: GO:0015986
Parent terms: is a ATP biosynthetic process
Child terms with annotated genes: proton motive force-driven mitochondrial ATP synthesis (3)
